Organism: Homo sapiens
Source: Rat Genome Database disease ontology annotations
Evidence codes: IAGP association of genotype and phenotype

Genes annotated directly (1):
- IL31RA (interleukin 31 receptor A): IAGP from ClinVar; IAGP from OMIM; IAGP from ClinVar PMID:25741868

Disease: primary localized cutaneous amyloidosis 2
A primary cutaneous amyloidosis that has material basis in heterozygous mutation in the IL31RA gene on chromosome 5q11.
Identifier: DOID:0080931
Synonyms: IL31RA-RELATED CONDITION; PLCA2
Parent terms: is a primary cutaneous amyloidosis
